Organism: Homo sapiens
Source: Harmonizome dataset COMPARTMENTS Text-mining Protein Localization Evidence Scores
Set type: cellular component
Association: protein-cellular component associations from automated text-mining of biomedical literature
Measurement: association by text-mining

Genes (616):
MATK, FBP1, RPS16, DECR1, TXN, MGAM, GLUL, PCK2, PCK1, GAPDH, YME1L1, MDH1, MDH2, NDUFAB1, SPX, DNAH8, RPL32, KLHL27, CLPP, GGPS1, SOD2, HSPD1, CYP26A1, PAPSS1, ATP5F1E,
FDXR, CAT, GSR, RPS2, TKT, BFSP2, GPI, CNDP2, IARS1, GPR152, SAMM50, RPS14, RPL36, ATP5PO, ME1, MPG, FBP2, G6PD, GUSB, GLDC, RPL14, TPI1, RPL22, PGK1, PNPT1,
RPS8, PYGB, PYGL, PYGM, HSPA4, HAO1, HAO2, GAPDHS, PGM2, LAP3, RPS18P12, CLEC3A, FES, RPS18, PPOX, IFNA17, CLEC2B, RNASEH2A, SAMHD1, CLEC10A, LDHB, PRDX5, ARHGEF1, ALAD, PKM,
ATP1B3, PFKM, PKLR, PGM1, UGP2, ACACB, LOX, RPS3, RPS11, UQCRFS1, RPS19, RPIA, EARS2, ME2, RPS12, FECH, CTPS1, AMY1B, AMY1A, AMY1C, RPS15, HMBS, HK1, TALDO1, IDH2,
PEPD, SLC25A1, RPL21, NADK, SPEG, LHPP, PGD, ACACA, ME3, OXSM, RPE, PPA1, PGP, RPL12, PGM3, NOC2L, SHMT2, COG8, HSP90AA1, SRSF10, CLPB, IDI1, DDX21, SRP54, ACP1,
CSNK1G3, IDH1, DET1, EEF1A1, AMY2A, MTERF1, LRBA, FTH1, MSRA, FASN, ACSS2, VARS1, SHMT1, CYP1A2, FTL, NETO2, SPAG1, ACAA2, EFS, ATP11A, GLO1, PMVK, ENO1, GLRX, GSX1,
AGA, NFU1, TGM1, ADH1A, ALB, CLPS, MSRB2, FDX1, FDPS, NAGK, PTPRM, BLVRA, CDSN, PGLS, HPD, GLYCTK, GOT1, HMGA1, ADAT3, ALDOC, GZMK, BCKDHA, ALLC, NTSR1, ENPEP,
ALDOB, RPS7, RPL28, CRYGD, GOT2, LARS1, NDUFA1, FLAD1, ACO2, HSPB8, DNPH1, POGK, FKBP2, GSX2, GOT1L1, SP6, ATP5PF, VPS11, CALM1, ATP12A, CA2, ATP4A, ACAA1, GPT, ADK,
ALDOA, KIR2DL3, ABHD16A, MTFMT, CALM2, CALM3, GLRXP3, CARS1, CNOT8, XDH, PGAM2, MTR, PPP1R8, UROD, TIMM22, LDHA, NME3, AIP, KIR2DL1, HPGDS, GPR151, GANAB, YJU2B, CA5A, NME4,
LIPT1, ARPP21, CA8, POLE2, CA1, BPGM, CMPK1, PGAM1, AARS1, GLUD1, CA7, ADAT2, CCR10, AANAT, SPMAP2, DHFR, GANC, NME2, MSX2, GPT2, SNRK, PRODH, CSRNP2, KRCC1, COX18,
CA5B, MVK, NUS1, HTRA1, OR10A4, TWIST1, HSPE1, ALDH3B2, HMGCR, PSPH, GMPPB, TOB1, FEN1, PRIM1, CSN1S1, LOXL1, UROS, PHGDH, ABHD14A, CA14, CP, RPL23, CACNB4, IARS2, TOP1,
RFK, VKORC1, FPGS, CA6, AHCYL2, OTC, PPBPP1, UNC5CL, NOBOX, GSS, POLI, MPI, HSPA14, NFYC, RPL27, SERPINA4, TSPO, FSD1, ACP3, CRPPA, PYCR1, SBDS, PIGN, GPX4, DIMT1,
AGPS, ANGPTL6, BOLA2B, BOLA2, BTF3, AHCYL1, CA13, UMPS, RPL6, RPL5, CSRNP1, MVD, MRPS9, ACP4, CA12, PAPSS2, LSM4, METAP1D, EMG1, GPX5, COX6CP4, ENO3, IFNA5, OR5AC2, FSD2,
HAGH, CPN1, SORD, EXTL3, METAP1, MSH2, CRYZ, GPX1, CA3, UPRT, LTB, RPS9, KLK15, BOLA1, ATP5IF1, TSFM, ZRANB2, DHRS2, PNLIP, CCL1, GALK1, ISYNA1, PFKL, PPP1R14A, PDCL,
OLAH, PNPO, NPDC1, GZMM, SCD, SFTPA1, GSTA3, CA9, LPCAT3, GSTA2, GSTA4, HNMT, GSTA1, AKR7A3, ASNS, TWF2, OGDH, AK1, RPL3, STAB2, RPL7, ACKR1, TBX22, FIS1, ADH4,
SLC25A16, CSNK2A1, NEGR1, DPP8, SLK, DHX9, RNASE1, ALPP, REXO1L1P, USP9X, MYB, DDB1, UNK, METAP2, AGL, LIAS, LIPJ, PRPS2, ALPG, DBI, ALPL, OR1L6, CDIP1, CBS, LCN1,
SNORA29, INS, DOCK11, RPS10, ADH1B, EPM2A, ALAS1, RPL35, IGBP1, EEF2, AP1AR, BRI3, OR1E1, TAB1, PPT1, ALDH3B1, HACL2, PRRC2A, ABI3, CSN2, RNH1, DLD, ASL, PPAT, MTHFD1,
CDS2, SCARA3, ELAC2, FUS, SELENOS, WNT10A, HPSE2, ASCC3, MOSPD3, RBSN, TEF, HES4, STIP1, PLA2G15, TST, ATN1, ITPA, FN3KRP, SRI, RDH11, PKN3, PIF1, CD48, DNLZ, NEO1,
SERPINB6, SNRNP40, FUCA1, RPL4, IQUB, PSAT1, NDC1, MGP, SRM, TIMM17A, FOXL2, GPANK1, SLC25A42, PDP1, PLBD2, TIMM23, MYBL1, AK2, RPS20, PTBP2, MACF1, NFYB, AK3, GFER, HLCS,
MBOAT2, PSG1, SCX, FGD1, EBF2, TFDP3, MRPL3, RCSD1, ALDH18A1, TOMM20, GRN, ERAS, CPOX, POLR3B, CFH, TP53INP1, PPP4R3B, CS, POLR2C, LPO, PTX4, KDELR1, GLUD2, NCR3, RPL8,
GGT2P, PLCE1, FLNA, PPP4R3A, OR4Q3, PGC, MCAT, ACSL1, RHO, MORN1, GATC, IFITM2, RAD21, TNFRSF14, PDHA1, PRPS1L1, CYP4B1, TXNRD3, SELENOT, RIDA, CHRD, FIZ1, PRPS1, TOMM5, RPS17,
SLC20A1, UCHL3, BOLL, HHAT, IL2RG, RPS5, SLC5A8, SRRM2, GFM1, SELENOK, GCAT, CDKN3, DHPS, HTATIP2, VRK1, TARS1, ELOVL6, MYOF, GBE1, CYCS, FMN2, PPAN, PORCN, ATG3, FDFT1,
ARL2, PAFAH1B1, LATS1, UGDH, OSGEP, BBOX1, PROK2, PRIMA1, PI3, CHRM2, BDH1, GK, GPX2, SACS, PIK3C2A, GPX3, PDC, EMP2, RHAG, COL18A1, POTEI, ACT, POTEF, DERL1, KARS1,
ACO1, ACTG2, ACTA2, DHODH, NOTCH2NLA, IDE, NOTCH2, ANG, CFD, STX6, CASK, SLURP1, RBBP9, CA4, SHKBP1, DIS3L2, NNT, RNF6, ORM2, TGFBI, GPR139, NMT1, AHCY, POLR1C, PITRM1,
TECR, RHBDL1, CAMTA1, QTRT1, QARS, SLBP, G6PC1, CTU1, PGAP3, GGT1, STT3A, CINP, NDUFA5, CD2, COX6B2, LST1

Gene set: plastid
Any member of a family of organelles found in the cytoplasm of plants and some protists, which are membrane-bounded and contain DNA. Plant plastids develop from a common type, the proplastid. (Gene Ontology, GO_0009536)
